Pinus sylvestris: curated Gene Ontology annotations
Source: UniProt-GOA
Evidence codes: IDA direct assay; ISS sequence or structural similarity

defense response to Gram-negative bacterium (biological process, GO:0050829)
- Def1 (Defensin-1): NOT involved in, IDA PMID:19683554

defense response to fungus (biological process, GO:0050832)
- Def1: involved in, IDA PMID:19683554
- Def2 (Defensin-2): involved in, ISS PMID:19683554

extracellular region (cellular component, GO:0005576)
- Def1: located in, IDA PMID:19683554; located in, ISS
- Def2: located in, ISS; located in, ISS PMID:19683554
